Organism: Homo sapiens
Source: Gene Ontology annotations
Aspect: biological process
Evidence codes: IBA biological aspect of ancestor; IDA direct assay; IEA electronic annotation; IEP expression pattern; IMP mutant phenotype; NAS non-traceable author statement; TAS traceable author statement

Genes annotated directly (12):
- DST (dystonin): involved in, NAS PMID:11375975; IEP PMID:11751855; IEA; IBA
- EPPK1 (epiplakin 1): involved in, IEA
- TOR1A (torsin family 1 member A): involved in, IMP PMID:16361107
- ATXN3 (ataxin 3): acts upstream of or within, IMP PMID:20637808
- SACK1H (scaffolding CK1 anchoring protein H): involved in, IMP PMID:23902688; IBA
- SYNM (synemin): involved in, TAS PMID:16777071; IEA
- CSNK1A1 (casein kinase 1 alpha 1): involved in, IMP PMID:23902688
- KRT3 (keratin 3): involved in, IMP PMID:9171831
- KRT18 (keratin 18): involved in, IDA PMID:20346438; IBA
- KRT74 (keratin 74): involved in, IDA PMID:20346438
- EVPLL (envoplakin like): involved in, IEA
- KRT6C (keratin 6C): involved in, IMP PMID:23662636

Genes annotated directly: involved in, IEA; IBA (5):
- DSP (desmoplakin)
- EVPL (envoplakin)
- MACF1 (microtubule actin crosslinking factor 1)
- PLEC (plectin)
- PPL (periplakin)

Further genes annotated to more specific terms (73):
- KRT13 (keratin 13)
- KRT84 (keratin 84)
- KRT79 (keratin 79)
- KRT6B (keratin 6B)
- KRT19 (keratin 19)
- DNAJB6 (DnaJ heat shock protein family (Hsp40) member B6)
- KRT20 (keratin 20)
- KRT76 (keratin 76)
- KRT17 (keratin 17)
- KRT28 (keratin 28)
- KRT2 (keratin 2)
- KRT40 (keratin 40)
- PKP2 (plakophilin 2)
- KRT15 (keratin 15)
- PKP1 (plakophilin 1)
- KRT5 (keratin 5)
- KRT36 (keratin 36)
- KRT1 (keratin 1)
- KRT14 (keratin 14)
- KRT81 (keratin 81)
- KRT10 (keratin 10)
- KRT72 (keratin 72)
- VIM (vimentin)
- SOD1 (superoxide dismutase 1)
- KRT4 (keratin 4)
- NEFH (neurofilament heavy chain)
- KRT39 (keratin 39)
- KRT75 (keratin 75)
- KRT80 (keratin 80)
- ATF2 (activating transcription factor 2)
- KRT73 (keratin 73)
- KRT83 (keratin 83)
- TCHH (trichohyalin)
- PRPH (peripherin)
- KRT35 (keratin 35)
- BFSP2 (beaded filament structural protein 2)
- KRT78 (keratin 78)
- KLHL24 (kelch like family member 24)
- KRT6A (keratin 6A)
- KRT27 (keratin 27)
- AGFG2 (ArfGAP with FG repeats 2)
- KRT82 (keratin 82)
- KRT38 (keratin 38)
- KRT33A (keratin 33A)
- GFAP (glial fibrillary acidic protein)
- KRT7 (keratin 7)
- KRT24 (keratin 24)
- KRT16 (keratin 16)
- KRT77 (keratin 77)
- KRT34 (keratin 34)
- BFSP1 (beaded filament structural protein 1)
- NEFM (neurofilament medium chain)
- KRT26 (keratin 26)
- BBLN (bublin coiled coil protein)
- KRT86 (keratin 86)
- KRT31 (keratin 31)
- NEFL (neurofilament light chain)
- DES (desmin)
- KRT25 (keratin 25)
- KRT8 (keratin 8)
- KRT33B (keratin 33B)
- KRT12 (keratin 12)
- KRT9 (keratin 9)
- KRT23 (keratin 23)
- INA
- MTM1 (myotubularin 1)
- KRT85 (keratin 85)
- ATP8A2 (ATPase phospholipid transporting 8A2)
- LOC100653049 (keratin, type I cuticular Ha4)
- AGFG1 (ArfGAP with FG repeats 1)
- KRT32 (keratin 32)
- KRT71 (keratin 71)
- KRT37 (keratin 37)

GO term: intermediate filament cytoskeleton organization
A process that is carried out at the cellular level which results in the assembly, arrangement of constituent parts, or disassembly of cytoskeletal structures comprising intermediate filaments and their associated proteins.
Identifier: GO:0045104
Synonyms: intermediate filament cytoskeleton organisation
Parent terms: is a cytoskeleton organization; is a intermediate filament-based process
Child terms with annotated genes: intermediate filament polymerization or depolymerization (2); intermediate filament organization (77); neurofilament cytoskeleton organization (3); postsynaptic intermediate filament cytoskeleton organization (3)
